MEF2A
Homo sapiens, Harmonizome dataset JASPAR Predicted Human Transcription Factor Targets 2025

myocyte enhancer factor 2A. The protein encoded by this gene is a DNA-binding transcription factor that activates many muscle-specific, growth factor-induced, and stress-induced genes. The encoded protein can act as a homodimer or as a heterodimer and is involved in several cellular processes, including muscle development, neuronal differentiation, cell growth control, and apoptosis. Defects in this gene could be a cause of autosomal dominant coronary artery disease 1 with myocardial infarction (ADCAD1). Several transcript variants encoding different isoforms have been found for this gene.[provided by RefSeq, Jan 2010] (NCBI Entrez Gene Database, 4205)

Link: https://ncbi.nlm.nih.gov/gene/4205
Set type: transcription factor
Association: target gene-transcription factor associations predicted using known transcription factor binding site motifs
Measurement: association by computational motif search

Genes (2500):
ZNF430 H4C15 H3C7 SMUG1 OR11H4 ZKSCAN3 NAPSA MIER3 NANOGNB PMEL USP14 GJA9 PGCKA1 FAM25G OR1L8 FANCG H2AC11 CENPS-CORT CTSC FSTL5 SLC39A10 AGR3 SLITRK6 DGKB GMNC
ABCA10 FCAR CP H2BC4 PCDHGA9 PPP4R4 IDS ATP1B2 ZNF561 TMLHE BAX DYDC2 FCGBP GYPE ABCA9 MYRFL LRRC31 IFIT3 SPATA31C1 KRTAP19-6 GARIN6 DYTN CD200R1 YY2 AS3MT
KAT14 OR14A16 NF2 OPN3 PDHX UNC13B XRCC5 SLAMF7 ADH7 ZBED11 IGSF6 TAX1BP1 FRRS1 SLC7A8 TRIM43B SNX31 INSIG2 OR4F17 ASB14 VN1R5 PPP1R15A RAB33B PRDM9 TMEM156 LRRC19
NBPF8 OR2M3 ANTXR2 CYP7A1 OR2G6 RGS21 OR2L5 OR8U1 FGB CD163L1 AGR2 CFAP68 COL5A2 PCDHA6 TTC39C EXOSC3 EFCAB9 ZIM3 EYS ASB11 VEGFD TARP CRYGS MEF2C EFCAB13
FBN2 PCDHA5 OR4L1 TMPRSS2 MS4A12 AMPD1 LRRC70 ZNF546 CARHSP1 ZNF221 OR2D3 TMPRSS11D SPMIP7 BCL11B SERPINB10 TENT2 TRAPPC8 MYLK4 KLHL15 ASB17 CHRM5 UNC93A FABP9 SMR3A GPR65
CSN1S1 IL36RN LURAP1L UGT2B7 UGT2B10 OR2M2 OR5B12 PTHLH BABAM1 TOMM40 SPATA12 TRIM64 SERPINA3 CORO7-PAM16 NLRP4 OR6C76 SLC38A1 DEFB131B CDCA4 CYLC1 NPIPB9 TRIM51 OR1Q1 RGS18 USP26
CUTC SLC25A46 TOR1AIP1 PCDHA13 TRIM59 PCDHGA12 KIR3DL3 CTSV FOXN3 CPAMD8 PCDHA8 COPS2 TAAR1 TASL ZNF705A CNOT6 UBE2NL CLDN34 MAPRE2 DSCAM GOLGA7 HLA-DQB2 CUL4B SELENOP TMEM202
FDCSP CCDC54 GID8 SLC44A5 OR4M2B SMIM30 SMIM9 SERPINI2 MPZ OR6C68 GALNT3 NPIPB7 KCNRG OR4C6 NLRP12 HAS2 IGFL4 DEFB109B ARHGAP11B PCDHAC1 TAS2R20 RFTN2 CNTN6 FBXL5 NTS
IL3RA TPSB2 TLCD3B SYNPO2L ACTN4 BPNT1 MYADML2 PCDHA10 SMG8 OR2K2 RAB11A MTO1 DMRTA1 WFDC11 CCDC169-SOHLH2 PYDC2 SPNS1 COIL ADGRE5 CLASRP GPATCH1 OR52N4 DHRS9 DCAF4L1 CYLC2
PMPCB TAF7L CLPSL2 SLC35G6 ARHGEF33 EIF2S3B TRAF1 ATP6V0A1 CLEC1A FFAR2 PCDHGA5 HTR3E UGGT1 GPR34 MRPS30 MAGEB18 CREB3L1 SPTA1 LEUTX RDH8 PLA2G1B PRL TNFSF13B ABHD13 MOGAT1
SLC17A4 DDHD2 TBC1D32 ANXA10 CAPNS2 ZNF527 TINAGL1 LRRN3 RPS9 UGT2A3 SYTL5 EID1 GOLGA1 PSMA7 OR2A25 SLC9A1 PHF24 SHOC1 DEFB107B CGN PLPP6 BAZ2B ZNF217 PTCHD4 MAP9
DEFB113 CFAP74 NEUROD6 ALG13 SPINT4 SUCNR1 CHGA F13B NME9 OR5V1 SMIM20 ADAMDEC1 EMX2 ZNF723 ARGFX DNAJB13 ATAT1 TOX4 OPN1MW3 EPCAM ACKR4 IMPG2 FNDC7 OR6C70 UHMK1
ANKRD37 PATE3 ZBTB33 MROH9 OR2L3 DMAC1 NPM1 ARMCX1 SPINK1 COL10A1 CUL4A TRIM49D2 COL28A1 ANO3 TSPAN19 LRRIQ1 DSPP PCDHA1 ELAVL2 MSANTD3-TMEFF1 PHOX2B KRT222 ADGRF4 CLEC4G BUB1B-PAK6
RPP14 HTD2 WDCP MYOM1 IFIT1 SH3BP5 SPAG4 JCHAIN ZNF623 ECSIT CGAS GUK1 RPS27 CDSN TXK PABPC3 LMO7 EIF1AY SUMO4 H2AL3 RRP1B CORT LIPM ATP6V1G3 CSTA
SYT17 KASH5 KANSL1 NPIPB3 NPIPB4 MEIOB SLCO1B3-SLCO1B7 TSACC OR5AK2 DAPK1 DCLRE1A NHLRC2 TRMU PCYOX1 SPRR2E CDC42SE2 NMUR2 SLC5A4 NPIPB13 NSRP1 SCN3A MARCHF2 OR6F1 LPO VNN2
KMO MKRN2 HSD3B2 GALNTL5 MAGEB16 GTSF1 CFH OR2C3 OR2T1 GPR15 OR4Q2 MAGEA9 UFC1 RNF7 AMHR2 TMIGD1 LYZ ZNF225 ZNF93 P2RY12 ARHGEF26 RPS21 EQTN LY6G6F MTRFR
MAGEA8 RBMXL3 REP15 PBLD FUNDC1 POLR1B ROS1 ODAM FGF12 DEFB108B IGFLR1 WASH8P VN1R1 ZNF90 PDPN PPARGC1A SSB PGM2 INPP4A CAPN8 SULT1E1 TMPRSS11E A1CF CRIPTO3 RPS27A
TRIM69 RACGAP1 ZNF706 CDH19 ZNF586 ASB15 CRB1 DMAC2 WWTR1 KRTAP20-2 ZBTB10 TIGIT ZNF92 PPP1R9B ATP6V0D2 LCA5 TERB2 C1QBP RLIG1 NOX3 ST6GALNAC5 POU6F2 PRPSAP2 CTAGE8 SPX
OR10A6 OSTN RAG2 DIO2 OR5D14 F9 MYCT1 TXNRD1 TP53I13 PMS1 POU2AF2 OR2L2 PCDHB4 PTP4A1 SPMAP1 CDC73 FKBP1C SLCO1B1 LIN7B CACNA1C IFT43 CTR9 TCTN2 FMC1-LUC7L2 TRIQK
OR51A7 OR8H2 PTPRU DNAAF4 CCDC150 CPHXL2 ERICH2 ZNG1B ARHGEF10 DAAM2 MAGEB3 BPY2C ADAMTS12 PCDHGB7 DPY19L3 LRFN3 PAPPA KCNJ13 DTX3L ARHGAP11A-SCG5 KRTAP19-3 MRLN RRAGB PCDHGA4 IL2
KRTAP2-3 TRPS1 LIPH PCDHA4 TLR1 CR2 HMSD DLC1 PPDPFL GPA33 OR56B1 GAPT NUDT19 PLEKHA5 GNB5 DDI2 OR10J1 OR2A2 TM2D3 BCHE GUCY2D EHF TPH2 OR51A4 MMP12
OR4K14 MED24 MSR1 P2RY13 MED23 ENPP3 OOSP2 FAM228A B3GNT6 FBXO47 KERA NHLH2 OR10G4 SAMSN1 ASIC5 TLR6 OR5M9 MAP3K4 PRPF3 RRAS2 IBA57 ARL9 ARHGEF18 FKBP1B NIPSNAP3B
FMO4 LIPC MRPS17 MAP1LC3C SLC52A1 SPDYE18 KCTD18 OR10C1 RERG OR6C1 GRIA2 ECT2L LIMK1 PRKDC MCM4 DOC2A CCDC18 KLB PIK3R4 ITIH1 CEP97 UTP11 IFNB1 APOL5 HLA-G
TSPAN3 TAL2 ITIH2 HLA-DQA2 MICA SLC35C1 CLCN3 UNG PDE6G SCHIP1 SMPDL3B MPHOSPH9 GPT2 NSUN7 YEATS2 VTA1 ARL14EPL MRPL15 OR51L1 SLC25A48 RAB43 OR5C1 PRR23D2 CMKLR1 APEX1
MMP1 ABRACL OR8G5 IFNA2 ZNF687 WDR41 AKNA CEPT1 NLRP11 ARHGEF2 UNC45A FUNDC2 CLEC18C A2M FIP1L1 CPB2 CD84 ACY1 HRH4 BAAT TMPRSS4 ERICH5 RBM7 ATCAY GLRA3
CFHR5 CASQ2 PCDHGB3 SERF1A SERF1B TDRD15 MED20 GALNTL6 OR5K1 SIRT6 OR5D13 OR1L1 TRIM39-RPP21 OR5H1 ATP6AP2 TAS2R13 GPR85 PCDHB7 SULT1C4 PIAS2 SERPINE3 SFRP4 HTATIP2 NENF TYW1B
TM4SF20 ARHGEF11 DPP10 LRRC4C ARRDC2 GPHN PLSCR2 BRS3 STMND1 PARPBP NUP37 PGAP6 SLC15A5 OR52A5 DYM EFCAB5 OR4S2 TOMM22 OR8J3 GPR22 NOP53 RNF43 MRPL47 NDUFB5 TAS2R31
INSL5 PTPN22 SPANXA2 TNFSF15 CCDC28A PBRM1 TRPA1 DYNLT5 PTRH2 PIF1 LDLRAD4 SSR3 ZNG1E COQ7 THEM4 OR5H15 TCEAL7 FIBIN PPIH LRRC28 OR5H6 SPATA6L ZNF572 PTPN2 PCDHGA11
KCTD4 GLYAT ABCB1 CBLL1 TMCO2 RFLNB MIX23 LDHA RNF138 MANEA CFHR4 UPK3B PLSCR4 PALLD DEFB128 BCL2A1 WDR3 PRAMEF26 LAMP5 PRAMEF14 MYPN SSU72L3 DRD3 OR5H14 ZC3HC1
DRC8 ZNF614 TMEM278 STK17B GASK1B WDPCP IRF1 HLA-B CD101 BCKDK FAM13B BRIP1 OCLN ZMYND11 RBBP6 LYZL1 GABRA1 AKR1C1 STAP1 F5 SPIC SYT1 NOL6 AHRR PCDHGA10
MRPL13 IL18R1 TMEM31 ADCYAP1 TAAR9 PAN3 CCDC182 MPZL3 LEMD3 POPDC2 PHYH SLC16A9 PLCD4 XAGE2 MED13 THSD1 TRMT11 PRR20E SCN8A PFKM PGAP4 CDPF1 DYNAP DTX2 NPNT
ZSCAN9 DZANK1 TRAPPC3L PNKD H2AC4 TP63 CDH10 CDH18 HEPACAM2 RHBDD1 DAOA LGALS3 GLRX5 ADGRL2 PDS5B SLC18A1 LMO3 ATF6 GSTM2 TRIM48 MECR VWA3B NCOA7 SCO1 KIAA0408
SFI1 MRAP ZNF260 ANGPTL3 VN1R2 SLC2A11 MYH8 SLC22A9 OR5L2 OR5P3 UBAP2L UGT2B28 CLRN3 KLHDC1 NAE1 TAS2R10 THAP6 NLRP7 TNFSF18 KLRC4-KLRK1 HSD17B2 GLS2 PNLIPRP3 SIAE TFEC
TMT1A CTNNBL1 WNT16 OR51F1 HECTD2 SPATA31A1 SPATA31A7 SPATA31A5 RNLS RBPMS MYH4 COL3A1 ALDH8A1 ING3 KRTAP22-2 OR2AJ1 MRPL43 HIVEP2 TFAP2B IBSP TBC1D23 BCO2 GMNN OR4A15 STPG2
OR51T1 SPO11 OR10G8 OMG ENAM CTNNB1 DIRAS3 ARTN MARS2 SLC18B1 VPS41 EXOSC9 MMP13 CBLN4 DEFB110 LRRC66 TRIM42 TMPRSS11F GLRA2 DUSP14 ZNF577 SAP30 GNRH1 IDO2 DEFB114
FANCM KRTAP20-4 OR6C74 RNASE9 CAV1 ZNF800 BTN3A3 NYAP2 OSGEPL1 TTC8 GPX2 TRMT9B RBM27 ARMCX3 API5 UBTFL1 NFIB TNIP3 TRHDE PELI2 OR6C3 CLEC1B EPC1 OR10A7 SPDYA
NIT2 NOX4 ESD SMIM31 FZD9 FKBPL TVP23C-CDRT4 UBE2I SPINT2 PSMD8 RD3L RPL38 PLEKHM2 LRRTM4 PTPRA G3BP2 PMS2 ST3GAL4 PSMA6 NPIPB12 DAZAP2 CEMIP2 PCNX1 TIRAP EIF3C
ARHGAP8 OR4D9 ZNF492 MST1R TAGLN3 NBPF3 CCIN NFILZ MBLAC1 LRIT3 GJA8 TTC1 PHGDH CDK8 KHDC1L SORBS3 ASMT SLC2A3 CCDC172 SMPX AAR2 MAML1 TAB1 ABCB5 SPDYE8
CTSB PPP1R42 PDHA2 IFNL1 B3GNT5 IL10RA FKBP4 CRYAB CATIP CDRT4 C4BPA MRPL44 NOL11 OR5K2 PSEN2 OR1B1 MUC7 MAGEB1 PIWIL3 ARHGEF9 IL31RA SGK3 SNRNP35 SRARP IL4
ZNF66 SRRM5 MUL1 PGLYRP2 PPP1R9A PCDHGB1 ST18 DDX19A KPNA5 CDH11 LRRN4CL ZNF726 ATP1A4 SPACA4 MALSU1 VRK1 EPB41L1 SCNN1D NPIPB6 REXO5 ACP3 CEP44 EDARADD HSD17B3 ARHGEF6
ACE2 L1TD1 AXDND1 SEC16B OR2T5 TMEM165 TMSB10 LRRC52 CLDN10 KLHL12 ZFAND2B AMELX PRRX2 SLC4A9 SAGE1 DDB2 UGT2B4 CDH15 PCDHGA1 PAGE2 PAGE2B IL15 OTOR AMPD2 OR8J2
RPL41 CDKN3 ORAI1 OR8D1 LRRC37A3 MLPH IGBP1 POGLUT2 OR4N4 OR4N4C BTAF1 SLC1A3 CD163 TRPC6 OR11H1 ADAM28 TAS2R42 OTUD6A MAGIX WDR70 OR4K17 LILRB1 MED12 IFNK CIITA
NKAPL BFAR GLIS3 CBL SMARCD1 MS4A1 DCAF7 SRR LMCD1 PKHD1 RPS26 TNFRSF13B TBC1D22A COX5A RHOF MYL1 SOSTDC1 OR11H7 CRYGA IRF2-DT TRIM68 RBSN KRTAP9-1 NXPE1 SPINK6
CEACAM18 COL4A6 COL4A5 TM4SF1 WFDC10A TRHR UTP20 SERTM2 NAV3 SPANXB1 WDR5 OCIAD1 DCUN1D1 AGO3 FAM110B SOCS2 NXPE2 GPX5 ZRANB2 ABLIM1 PAFAH1B1 WWP2 COLGALT1 DYNC2H1 DOP1A
TTC23 BYSL MRO SLCO1A2 NOTCH2 ATAD1 OR4F15 TRIM2 PACRG ZNF292 KLRC3 OR6Y1 CAPN1 CCN5 CA13 CYP27B1 SLC38A11 NAPEPLD SELENOT NMS FOXN4 CFI DIDO1 NXF3 SSX2B
TMEM174 NLRP2 TIMD4 ZNF350 PYHIN1 CLEC2A CARNS1 APOL6 OR2F1 LDHD CPA4 GSTP1 SLC10A2 ORAI2 SLC40A1 PRAMEF13 FXN ZNF791 EVI2B DNAJC16 FPGT-TNNI3K PIK3C2G SUGCT NUDT15 HMGCR
CFHR1 ZC3H15 KRT20 GCG SLC7A9 AICDA COL15A1 NDEL1 OR11H12 OR2T3 CC2D2B MMP10 ATP2C1 SPOCK1 SERPINF1 DEFB125 HPGDS TAAR6 PLPPR2 RERGL HYAL4 KIR3DL1 MRPL37 TNXB EPCIP
SPESP1 SMARCAD1 MPG MARVELD1 SH3RF2 CGNL1 SCNN1B OR1R1 MTERF1 AASDHPPT THEMIS ELMO2 HPR CARD18 TIPARP CHMP7 MED21 MEI4 RMND1 GPRC6A COMMD10 CPSF4 OR1J2 CRYBA1 MDFI
DNAJC12 TSHZ1 CASR TSG101 OMD USP20 OR4F29 OR4F21 OR4F16 IL33R RANBP3L CELF2 CSGALNACT2 OR2M4 HOMER2 GABRG1 TAF2 RBM23 MAT2B MMADHC KIR3DL2 CASP9 EPYC FBXL22 PCDHGB6
GNB2 TMED7 NDUFA5 AFF1 SKAP2 CCR2 ZFP64 OAS1 MGST1 ZBTB35 OR5M3 ACOX3 CABS1 NOP10 ZNF514 ZNF2 KRT28 SPINK13 LZTS1 OR5AL1 COX6B1 STRADB RHOJ GNG2 OTOL1
REPIN1 VWA2 PSD4 SGPP2 GPR21 SCCPDH RPS6KA6 SLC35E3 CD83 SEC61A1 ECM2 CFTR ABCA6 IFI16 ZFAND6 NR4A1 NRXN1 HNF1A SUSD6 SLC25A26 IQCF3 RNF20 IFT80 GBA1 ZNF175
IARS2 ZNF333 PCDHGB5 OR2B6 CTAGE15 KLHL6 FIGN PSMB1 REG4 RIPOR2 MRPS35 ARL13A TXLNB TUBGCP5 LIPJ SLF1 ZNF596 ANKRD24 SRPRB KRTAP5-2 OR13A1 CFAP73 AKR1E2 SLFN11 KRT26
CDC23 GPHB5 OR52N5 RAD54B KISS1R OR2L13 ANAPC16 PLN SCPEP1 RBM33-DT FUZ GLYATL3 MAP2K1 TIPIN STATH SDAD1 ZNF98 CHL1 LIFR OR2L8 PPP4C OR2D2 CRTAM NFATC4 SORBS2
GORASP2 PI4K2A BFSP1 DSTN OR6K6 EFCAB11 TBC1D22B RNF8 CHCHD2 STT3A TRAT1 ITGAX OR4E1 PCDHGA6 TUBG2 ZP2 PPT1 SNX27 RNF128 OR8H1 IGFL2 DDX18 SLC43A3 OR10Z1 SEPTIN14
CD55 TMPRSS11A OR5B3 ROCK2 TBC1D8B STK4 CACNG2 NELL2 TBC1D25 TLR8 ARL14EP TMOD4 ACCSL OR51F2 SLC11A2 NFIA CHST12 WDR49 PCED1B LOC105378220 NXT2 SAC3D1 ARMCX5-GPRASP2 DEFB134 FFAR4
EHHADH TLR10 SPATS1 TTI1 RPRD1B NFKBIZ DCN ERBIN KLRF1 PSMD7 MYH13 SPAG1 ARID5B PRCP SLC27A2 EXOG OPN5 KLRC2 OPRPN CLN5 GOLGA8S GOLGA8F PROX1 DUSP19 PRRG4
DNAJB7 DYNC2LI1 ACBD7 C1S DACT1 HMOX1 ARID2 OR4P4 ATG4C TLR3 SOCS5 FKBP3 MALRD1 SEMG1 ZNF595 OR9K2 ZSCAN16 TECRL ARSL NME2 DDX25 PUS3 OR2T12 PCDHB8 STAMBPL1
VWC2L KRTAP13-1 BARHL2 ZNF705G NXPE4 TG OXSM NUSAP1 PCDHA11 ZNF302 SCGB2B2 CAPN13 UTRN SDHAF1 CDKAL1 GEMIN2 TOM1L1 ECT2 AGTR2 AWAT1 PARP8 DLGAP3 GRPR SMCO3 GPR149
SOWAHA PMEPA1 XIRP2 DEUP1 CHD9NB CATSPERB CENPK PPWD1 LOC102724023 RAB27B UCHL1 ZRANB1 CCNB1IP1 SRPK2 SLC39A9 NFATC2 KLF9 PYDC5 UBE2E3 OR2J3 SPATA31D4 SPATA31D3 OR2AK2 TTR LPA
ANKRD13A OR8G1 PTPRC EIF4B TRIP4 PCLAF RAB3GAP1 SLC35F6 CENPA CPA2 TMEM39B PAK4 OR8B4 BCL2L14 LAP3 IFNA1 MSANTD5 FAM240A CYP2C8 AGXT2 PWWP3A FBXO27 ACOT4 NEUROD2 BBC3
AIMP2 FBF1 SEPTIN8 KRTAP21-3 TAF8 CCND3 STEAP1 RPGRIP1 SPATA31A3 ATG5 RASAL2 MTDH ZNF843 GABPB2 CCDC200 ALDH3A2 CYP27A1 KLHL20 DKK2 C3AR1 RPL11 AADACL2 MPV17L NPIPB11 DEFB112
OTOGL ANXA2 MRPL30 FAM47B ATF7IP2 PDP2 SLC11A1 PP2D1 CDY1 CDY2A SPATA31H1 BRSK1 APOBEC3F ERLIN2 MAP1LC3A GPR171 GLYCTK ERVV-2 SPHK1 HVCN1 RPL26L1 HMOX2 COL6A5 TRIM56 RPGRIP1L
PTDSS2 IL22RA2 COQ10A OR56B4 BASP1 OR2H1 OR11A1 ARSG SCN2B LRP12 FLG2 CAPNS1 MLANA CRISPLD1 RPP38 AP5S1 TAF1C ZNF507 MBOAT4 ORM2 DNAJB6 ZNF451 CASS4 GPRC5C CNIH4
TIMELESS PLA2G4C CRISP3 GRPEL2 IFNL2 CLEC18A CD4 SLC28A3 KANSL3 FER1L5 ZNF845 PDK2 SH3BGRL PDE4DIP TPD52L2 LDHC SNAPIN ZYG11A FBXO8 TRAF5 ZNF621 FBXO40 GARS1 SPPL2B LSM7
OR12D2 CCNY ITGA10 CSTPP1 AKAP14 GLYATL2 SSX5 ABCC10 SPDYE16 OR11H2 BTN3A1 CNNM1 HSD17B13 NOPCHAP1 UNC5D AVEN TCEAL2 EAPP BIVM-ERCC5 BIVM ARRDC3 TSPAN32 MIURF GRIA4 FEM1C
TMEM191C PARN OR14C36 PRAMEF6 RUNX2 RBL2 RPS8 ADAM20 FAM177A1 OIT3 MTG1 GPSM2 SEC14L3 LY86 COPS5 MUSK TTC24 MCCC1 H3C13 KAT5 PPP2CB PRKCG KCNN1 LGALS1 MCF2
FAM117B MFSD11 SMC4 MRNIP KRTAP25-1 PRDM7 XRCC1 RBM46 ZNF81 CDR2 GCNT1 GPR107 MBD4 TMEM14C PPP6R3 LY9 EVI5 MAP3K19 RNF114 SENP7 ENTPD6 TET2 TGIF2LX SYT12 LRTOMT
LRRC51 SCARA3 EVX1 TMED6 OR8A1 SLC9C2 E4F1 PAX5 H2BC11 GLE1 MCCC2 KCTD3 GBP6 NEB HTR4 ARHGAP1 ZCRB1 FAM3C PEX11G COX7B2 BCL9 GSDMC TYRP1 RIMBP2 XAGE5
ADAD1 GDNF OR2T8 SLC4A4 ZNF354A LIG4 LHFPL2 SIKE1 FOXR1 ZNF397 CASP7 PMP2 OCEL1 PDE12 CTSK CCDC39 LRRC72 KLHL40 SENP6 LRRC9 MED30 SNX11 GTF2E2 KRTAP10-11 UPK3BL1
RPS21-DT WTAP PLS1 PSPN OR13D1 DHX37 VPS8 TEX13D PCDHB2 NPL HLA-F CCM2 DSG1 CFAP95 AGPAT4 FLACC1 TMEM17 SLC25A15 SYNPR SCML1 ZNF138 LSM12 TCF12 RB1CC1 AHCYL2
NKTR ASB4 PTPRB GBP5 BAHCC1 ITGB1BP2 GNPTAB POLR2L OR2A12 FSHB CDKN1B RAD52 ERC1 GLMN PRODH2 CDK12 ACOT12 ZNF275 MRPS10 GOLPH3L NREP KBTBD12 SMIM19 CD37 CAVIN4
EXTL3 GJA1 IPO11 SGCG SLC5A12 PSMF1 MS4A15 NLGN4X KRTAP7-1 LRRC39 ZCCHC3 MED6 OR11H6 FBXO9 ARHGDIB GABRG2 SLC31A2 SPAG16 XPOT GRID2 FYRD1 KRTAP20-3 SMIM18 GCNT3 SNRNP48
MRPL54 ARMC1 TGFBR1 TMEM14A ALDH1L2 WASHC4 DCPH1 PWWP3B GPR82 KIR2DL3 BTN1A1 PCDHB10 SLU7 GSTA5 MYOF GARIN1A LYPLAL1 RALGAPA2 PPP1R12B CPLANE1 POLI IFNA6 OR2W3 ZSCAN32 SPATA45
TMEM52B GPC6 HIP1R VWC2 HLA-E NEGR1 FGG PCDHB6 GJA10 CCAR1 TEKT1 SYCP3 THBS2 PROSER1 CRIPT HS6ST3 LINC02268 PRH2 SETSIP DDIAS RUNDC3B KPNA2 UGT1A9 DAD1 ZNF317
EYA2 FRK EBLN2 OR10A4 MAB21L3 OR4C5 RSRC2 KNTC1 NEIL3 PSMB6 POTEF SSBP3 OR5I1 KLC3 LTBP1 MUC13 ACCS LRP10 PPP1R3C CFC1 TAS2R39 OR13G1 IL34 NFRKB VIT
PPIAL4E MAGOHB IL13 SF3B2 OR4C12 IFNA17 TECTB ZBBX SDR42E2 CDH17 LDLR FBXO39 PNLIP NEXN SIRT4 OR2AP1 OR52J3 SCGB1D4 TRIM43 TEX101 SCG2 VPS45 MDM2 PM20D1 LANCL1
PSKH2 IFNA21 GPR87 SHC1 PAGR1 IAPP PPP1R2 EPHX4 MYO1H SHOC2 LONP2 IMPG1 PIK3CG MEP1A OR2T6 CNPY3 CFAP58 CHPT1 CYP1A2 MAGEB17 POLG2 SLC45A2 H2AC19 TOMM7 KRTAP6-1
SPMIP11 LGALS13 DYDC1 OR12D1 GNAT3 DZIP3 CEACAM21 H1-7 SATL1 ZNF711 TLK1 RFC2 GPR32 GRIA1 NAALAD2 GATA4 SPATA31A6 STRIT1 LRRTM3 TMEM160 SPATA9 POSTN HBB PAIP2 HLTF
TCEAL4 PLAAT1 LAMB4 ITPRID2 UTS2 MAGEH1 JAML ASF1A AKR1B10 KIFAP3 NUP155 OVCH2 DPPA3 KLF17 SBSPON OR5T2 SPATA16 ITLN1 SERPINB7 ZSCAN2 GCSAML CHORDC1 NRSN2 CDADC1 GPC5
PLEKHF2 FGF7 JCAD KCNE2 UGT2B11 KIR2DS4 SUMF1 MSH5 ZNF286A ATP5PB GABRA2 ZNF341 SSU72L5 FERMT2 DEFB104A ANKS3 DNAAF8 OR6C2 CARD6 CHRNA1 CYP4A22 GLRB OR51Q1 MPV17L2 TRIM77
OR2I1 GNG11 CEP89 ZC3H11C MRPS27 TAF11L12 TNFRSF1B FAM110A OR5L1 PRR15 KRTAP9-2 RBM19 NR2F1 TRAF3IP2 ACKR1 CTRC CCDC179 STAMBP ZNF23 BHMT2 ZNF43 OR4C16 MRRF ZSWIM8 GFRA1
FSD1 TMEM212 DEFB105B TBXAS1 TNFAIP6 MGST2 GULP1 POLR1E SSX4 LGSN ZNF548 A4GNT CXCL8 MKRN2OS BTLA CSTL1 NCKAP5 PRSS58 SLC17A3 LMOD2 TSFM DNAAF3 COPG1 OR5D16 LPCAT3
YIPF6 OR5W2 RTCA TDP1 SLC9A9 CCDC7 ATF3 CLEC4A TRNT1 POU5F1B OR4K13 HOOK3 ADAM22 ACBD3 OR4A47 RAD17 OR7G2 RPTOR GBA3 MGP DAO PFKFB2 OR52E1 TRIM26 UBXN8
ASPN OR6M1 BLK SPATA22 LCE1A MLF1 CLIP4 CCNJL MPHOSPH10 MCEE OR6C75 SFTPA2 ERCC5 NAALADL2 PGBD1 SMC5 FOLH1 HSFY1 SERPINB3 SLC26A3 BMP4 SPDL1 IDO1 GTF2A2 TTI2
ANGPTL1 CHD8 FAM47C OR5K4 FRA10AC1 AMY2B DEFB131A OR13F1 IGSF1 HIPK4 HTRA4 ZCCHC18 DUSP12 CST9 IARS1 FOLR2 ZBED6 ZC3H11A RASSF9 CLCA4 SUMF2 OR52H1 SOCS4 GBP7 POLR3F
KCNH7 TCF7L2 CYP4Z1 HSF2 GOLGA8B FRMD7 NADSYN1 DHCR7 ATP13A3 METTL25 MS4A6E IFNA5 ACSM5 EXO5 IFNA13 HAO1 RMDN2 CFL2 MMP27 PDE4D SIPA1L1 COL21A1 UGT2B15 MPP7 LMNB1
EVX2 GYPB MCMDC2 ACSM6 MAP2K5-DT TRPM8 NPEPPS ANKRD55 PRR32 DDX59 HRNR DEFB105A CTXN2 MYEF2 MICAL1 CBY1 GPR150 KDM1B TPMT SCYGR10 SPATA31G1 CCDC85A MECP2 HTR3B OR4C11
EEF1A1 ANKRD30B CCL7 GOLGA6L9 GOLGA6L4 SERPINB11 UTP15 LIPI GKN2 CLDN14 GGPS1 CSNK2A2IP ATP5MC2 TIAM2 TLR7 PUS1 OR4K5 KRTAP3-2 TAS2R40 IGF2BP3 ADAMTSL4 NUCB1 TBX3 TSGA13 OR4B1
FAM9B TRO RBMXL2 PCDHGA3 HDAC8 MRPL40 CT83 XCL1 TMEM150B DTX4 MYH10 TMEM144 ALG9 PET117 GUCY2F AGFG2 FXR1 DNAH9 CALM1 SEC62 TCEAL1 ZNF35 OTX2 RGMB TJP3
NKIRAS2 VSIG2 FCRL5 ATP6V1G2 OR10K2 HCAR3 SLC35A1 ZNF383 ZFHX4 ADPRH DBF4 SLC25A40 NBPF6 RXFP2 EFCAB3 MMAA ZNG1F GALNT15 SLC71A2 FER EXOC4 OR5AC2 ZNF684 DCBLD1 MACC1
H3-3A FAM216A SPINK5 P2RX3 SLC17A8 HINT1 DNM3 PTPN13 NME7 BLZF1 SYNGAP1 KRTAP13-4 GPD2 CHAF1B UPF3A MRAP2 GGA2 OR4E2 PDE6H APELA RPL15 ADAMTS6 PTPRM IFT81 KRTAP19-5
ALAS2 BCL2L2-PABPN1 RNPEP OR13C9 VAPB NBPF19 LRRK2 BCAS2 ATG10 MTHFD2L FERRY3 FETUB TUBD1 STON1 PPIAL4A STAT4 GATA3 CPNE2 OCM2 MICAL2 APOL3 SLN PTPN21 PIGT ERH
BMP2 MACROH2A2 PDE7B TPM4 XPR1 SACM1L ASCL3 TAF13 OR7D4 PKP1 FAM153A FZD6 PSMG4 OR5AS1 RYBP TSLIG3B CXCL11 AGFG1 OR51A2 TRIM73 ATP13A5 DYNC1I2 TAFA2 OR56B2 PPP1R21
ABI3BP LACTB CPE TTC23L STPG4 RPA3 FAM156B CLRN1 HEATR3 CASD1 B3GALT5 BICRA PPIAL4C LSM6 OR52D1 KRTAP9-8 KRTAP9-4 IFITM3 CHEK1 JPT1 C1QTNF9B SLC35A5 MLLT10 APOL1 EXOC1
SPICP3 PEX5 HAVCR1 XRN2 OR4C46 DENR UGT3A1 ZKSCAN8 MUC20 PDZD9 GORAB MLST8 EFHD1 IQCE CPLX2 ESS2 UBOX5 SLC25A3 CALCOCO2 EI24 C1GALT1C1 NIPSNAP2 CPM NFX1 DUS2
PKN1 LCN12 DHX16 PPRC1 CDC42EP1 ZNF713 PRSS21 CDC42SE1 CLEC2L CACNB3 PIGL TARDBP BTBD16 TRIM58 KCNH8 PSMC2 LGALS3BP ZNF761 ANKLE1 CLPP GPR142 KLHL38 MEPCE PTCRA RSPH9
WASL-DT MAVS AIFM2 DCAF15 SGCA VAMP7 ANKRD6 ZNF460 PLAC1 ANKRD46 SLC46A1 ZW10 SLC27A1 SEMA6A PFDN1 ZBTB3 ANAPC5 PLK4 GPR19 RNF13 KCNJ9 TMPRSS9 GRN TXLNA ALPK3
ANO6 FUT5 KHDRBS2 NYX NDP ABCE1 S100PBP TMEM236 KIF23 GTF3C6 ADCK1 NFKB2 TMEM181 OR5J2 TSPO MX1 ARHGEF12 RDM1 POLR2K PLCL2 COA6 FAM246B SLC5A7 FSHR TTPAL
SLC39A13 PLEKHF1 ZDHHC17 TUBA8 M1AP DGKH FZR1 EIF2AK4 KLRC1 OR7C2 ZBTB37 SPRR2A GAPDHS ARF1 RAB26 BCAS4 IFITM2 RAB21 SAMD9 HEXD JAM3 CEP112 IL32 VSTM2A FLT3LG
ITGAM DNAJC15 NCMAP ARF6 COMMD3 ACTG2 TAF5 TAGAP CFAP300 CACHD1 RETREG2 TM4SF18 CLEC4C SECISBP2L TSPO2 CFLAR SERPINB6 ATG101 CCNT2 PRODH RBP7 RMND5B GCSAM MGME1 HACD3
